DDHD2 (Homo sapiens): relations recorded in curated interaction databases

DDHD2 interacts with AARSD1 (IntAct/BioGRID) [PMID 28514442, 33961781]; ALB (BioGRID) [PMID 33961781]; ALOX5 (IntAct/BioGRID) [PMID 28514442, 33961781]; APP (BioGRID) [PMID 21832049]; ATP2A1 (BioGRID) [PMID 34079125]; BLVRA (IntAct/BioGRID) [PMID 26186194, 28514442, 33961781]; C2orf68 (IntAct/BioGRID) [PMID 26186194, 28514442, 33961781]; CHI3L1 (IntAct/BioGRID) [PMID 28514442, 33961781]; COPB1 (IntAct) [PMID 20932832]; CP (BioGRID) [PMID 33961781]; DERL1 (BioGRID) [PMID 34079125]; DNAJC7 (BioGRID) [PMID 33957083]; DYRK1A (BioGRID) [PMID 31024071]; EBAG9 (BioGRID) [PMID 34079125]; EEF1A2 (BioGRID) [PMID 26186194, 33961781]; ELOVL5 (BioGRID) [PMID 34079125]; EMILIN1 (IntAct/BioGRID) [PMID 28514442, 33961781]; GSK3A (BioGRID) [PMID 36779422]; GSK3B (BioGRID) [PMID 36779422]; HP (BioGRID) [PMID 33961781]; HSD17B11 (BioGRID) [PMID 34079125]; HSP90AA5P (IntAct/BioGRID) [PMID 26186194, 28514442, 33961781]; IFIH1 (IntAct) [PMID 29251827]; LAMP2 (BioGRID) [PMID 34079125]; LAMTOR1 (BioGRID) [PMID 34079125].
DDHD2 interacts with LRRC8E (IntAct/BioGRID) [PMID 28514442, 33961781]; MTCH2 (BioGRID) [PMID 32877691]; MTNR1A (IntAct/BioGRID) [PMID 26514267]; PCDH10 (BioGRID) [PMID 33961781]; PPP2R5A (BioGRID) [PMID 33961781]; PTGES3L-AARSD1 (IntAct/BioGRID) [PMID 28514442, 33961781]; RAB11A (BioGRID) [PMID 34079125]; RAB5A (BioGRID) [PMID 34079125]; RAPGEF5 (IntAct/BioGRID) [PMID 28514442, 33961781]; RCCD1 (IntAct/BioGRID) [PMID 28514442]; REEP5 (BioGRID) [PMID 34079125]; RHOG (BioGRID) [PMID 31871319]; SEC23IP (IntAct/BioGRID) [PMID 26186194, 28514442, 33961781]; SIDT2 (BioGRID) [PMID 33961781]; TF (BioGRID) [PMID 33961781]; TGM4 (IntAct/BioGRID) [PMID 28514442, 33961781]; TMT1A (BioGRID) [PMID 34079125]; TRIM67 (BioGRID) [PMID 36215168]; VPS33A (BioGRID) [PMID 29778605].